# TT

Organism: Homo sapiens
Source: Harmonizome dataset CCLE Cell Line Gene Mutation Profiles
Set type: cell line
Association: gene-cell line associations by mutation of gene in cell line
Measurement: gene mutation by hybrid capture sequencing

Genes (150):
- ACACB (acetyl-CoA carboxylase beta)
- ADAM28 (ADAM metallopeptidase domain 28)
- ADAM29 (ADAM metallopeptidase domain 29)
- ADAMTS20 (ADAM metallopeptidase with thrombospondin type 1 motif 20)
- AKAP9 (A-kinase anchoring protein 9)
- ALPK1 (alpha kinase 1)
- ALS2 (alsin Rho guanine nucleotide exchange factor ALS2)
- APC (APC regulator of Wnt signaling pathway)
- AR (androgen receptor)
- ARHGEF12 (Rho guanine nucleotide exchange factor 12)
- ATP8B1 (ATPase phospholipid transporting 8B1)
- ATR (ATR checkpoint kinase)
- AURKC (aurora kinase C)
- AXIN2 (axin 2)
- AXL (AXL receptor tyrosine kinase)
- BCR (BCR activator of RhoGEF and GTPase)
- BMP4 (bone morphogenetic protein 4)
- BTRC (beta-transducin repeat containing E3 ubiquitin protein ligase)
- CAMKK1 (calcium/calmodulin dependent protein kinase kinase 1)
- CCN3 (cellular communication network factor 3)
- CDH11 (cadherin 11)
- CDK13 (cyclin dependent kinase 13)
- CEP43 (centrosomal protein 43)
- CHD1 (chromodomain helicase DNA binding protein 1)
- CHRNA3 (cholinergic receptor nicotinic alpha 3 subunit)
- CHRNA5 (cholinergic receptor nicotinic alpha 5 subunit)
- CIITA (class II major histocompatibility complex transactivator)
- CLTCL1 (clathrin heavy chain like 1)
- CNTN6 (contactin 6)
- COL1A1 (collagen type I alpha 1 chain)
- COPS5 (COP9 signalosome subunit 5)
- COQ8A (coenzyme Q8A)
- CREB3L2 (cAMP responsive element binding protein 3 like 2)
- CREBBP (CREB binding lysine acetyltransferase)
- CSPG4 (chondroitin sulfate proteoglycan 4)
- CXCL12 (C-X-C motif chemokine ligand 12)
- CXCR4 (C-X-C motif chemokine receptor 4)
- CYFIP1 (cytoplasmic FMR1 interacting protein 1)
- DNAH8 (dynein axonemal heavy chain 8)
- ECM1 (extracellular matrix protein 1)
- EDN1 (endothelin 1)
- EML4 (EMAP like 4)
- EP300 (EP300 lysine acetyltransferase)
- EPHA1 (EPH receptor A1)
- EPHA2 (EPH receptor A2)
- EPHA6 (EPH receptor A6)
- EPHB1 (EPH receptor B1)
- ERCC3 (ERCC excision repair 3, TFIIH core complex helicase subunit)
- ERG (ETS transcription factor ERG)
- ETV1 (ETS variant transcription factor 1)
- FGFR3 (fibroblast growth factor receptor 3)
- FLI1 (Fli-1 proto-oncogene, ETS transcription factor)
- FLNC (filamin C)
- FLT4 (fms related receptor tyrosine kinase 4)
- FN1 (fibronectin 1)
- FOXP1 (forkhead box P1)
- FRK (fyn related Src family tyrosine kinase)
- FZD1 (frizzled class receptor 1)
- GCK (glucokinase)
- GLI2 (GLI family zinc finger 2)
- GLYATL2 (glycine-N-acyltransferase like 2)
- GRIA3 (glutamate ionotropic receptor AMPA type subunit 3)
- GUCY2C (guanylate cyclase 2C)
- HECW1 (HECT, C2 and WW domain containing E3 ubiquitin protein ligase 1)
- HIP1 (huntingtin interacting protein 1)
- HNF1A (HNF1 homeobox A)
- IL21R (interleukin 21 receptor)
- IL6ST (interleukin 6 cytokine family signal transducer)
- ILK (integrin linked kinase)
- ITGB8 (integrin subunit beta 8)
- ITPR2 (inositol 1,4,5-trisphosphate receptor type 2)
- KLK7 (kallikrein related peptidase 7)
- LATS2 (large tumor suppressor kinase 2)
- LGR5 (leucine rich repeat containing G protein-coupled receptor 5)
- LMTK2 (lemur tail kinase 2)
- LRP1 (LDL receptor related protein 1)
- LRP1B (LDL receptor related protein 1B)
- MAML2 (mastermind like transcriptional coactivator 2)
- MAML3 (mastermind like transcriptional coactivator 3)
- MAP3K1 (mitogen-activated protein kinase kinase kinase 1)
- MAP3K14 (mitogen-activated protein kinase kinase kinase 14)
- MAP4K3 (mitogen-activated protein kinase kinase kinase kinase 3)
- MAPK14 (mitogen-activated protein kinase 14)
- MARK4 (microtubule affinity regulating kinase 4)
- MAST2 (microtubule associated serine/threonine kinase 2)
- MIEN1 (migration and invasion enhancer 1)
- MLH1 (mutL homolog 1)
- MRTFA (myocardin related transcription factor A)
- MSH3 (mutS homolog 3)
- MTUS2 (microtubule associated scaffold protein 2)
- MYLK (myosin light chain kinase)
- NACA (nascent polypeptide associated complex subunit alpha)
- NAV3 (neuron navigator 3)
- NCAM1 (neural cell adhesion molecule 1)
- NCAPD3 (non-SMC condensin II complex subunit D3)
- NCOA3 (nuclear receptor coactivator 3)
- NEK3 (NIMA related kinase 3)
- NFIA (nuclear factor I A)
- NPAP1 (nuclear pore associated protein 1)
- NPR1 (natriuretic peptide receptor 1)
- NPRL2 (NPR2 like, GATOR1 complex subunit)
- NR1H2 (nuclear receptor subfamily 1 group H member 2)
- NSD2 (nuclear receptor binding SET domain protein 2)
- PAX3 (paired box 3)
- PDE4DIP (phosphodiesterase 4D interacting protein)
- PDGFB (platelet derived growth factor subunit B)
- PDGFRB (platelet derived growth factor receptor beta)
- PIK3C2A (phosphatidylinositol-4-phosphate 3-kinase catalytic subunit type 2 alpha)
- PRDM16 (PR/SET domain 16)
- PRKCA (protein kinase C alpha)
- PRKDC (protein kinase, DNA-activated, catalytic subunit)
- RAG1 (recombination activating 1)
- RAP1GDS1 (Rap1 GTPase-GDP dissociation stimulator 1)
- RECQL4 (RecQ like helicase 4)
- REM1 (RRAD and GEM like GTPase 1)
- RET (ret proto-oncogene)
- RPN1 (ribophorin I)
- RPS6KA5 (ribosomal protein S6 kinase A5)
- SACS (sacsin molecular chaperone)
- SBK2 (SH3 domain binding kinase family member 2)
- SCARA5 (scavenger receptor class A member 5)
- SHC1 (SHC adaptor protein 1)
- SLC6A8 (solute carrier family 6 member 8)
- SMARCA4 (SWI/SNF related BAF chromatin remodeling complex subunit ATPase 4)
- STK25 (serine/threonine kinase 25)
- STK31 (serine/threonine kinase 31)
- TAF15 (TATA-box binding protein associated factor 15)
- TAF1L (TATA-box binding protein associated factor 1 like)
- TAOK3 (TAO kinase 3)
- TEC (tec protein tyrosine kinase)
- TESK2 (testis associated actin remodelling kinase 2)
- TG (thyroglobulin)
- TGFB2 (transforming growth factor beta 2)
- TNFAIP3 (TNF alpha induced protein 3)
- TNFRSF13B (TNF receptor superfamily member 13B)
- TP53 (tumor protein p53)
- TP53BP1 (tumor protein p53 binding protein 1)
- TP63 (tumor protein p63)
- TPM3 (tropomyosin 3)
- TRIM33 (tripartite motif containing 33)
- TRIP13 (thyroid hormone receptor interactor 13)
- TSSK1B (testis specific serine kinase 1B)
- TTN (titin)
- UNC13C (unc-13 homolog C)
- VEGFA (vascular endothelial growth factor A)
- VEGFC (vascular endothelial growth factor C)
- VRK1 (VRK serine/threonine kinase 1)
- VRK3 (VRK serine/threonine kinase 3)
- WNK3 (WNK lysine deficient protein kinase 3)
- WNK4 (WNK lysine deficient protein kinase 4)
